microRNA set: 2-acylglycerophosphocholine O-acyltransferase activity (GO:0047190)
Species: Homo sapiens
Database: miEAA, GO Annotations indirect mature

microRNAs (28):
- hsa-miR-4794
- hsa-miR-4804-3p
- hsa-miR-892b
- hsa-miR-181a-5p
- hsa-miR-21-5p
- hsa-miR-519d-3p
- hsa-miR-3689b-5p
- hsa-miR-130b-3p
- hsa-miR-20b-5p
- hsa-miR-19b-3p
- hsa-miR-664a-5p
- hsa-miR-93-5p
- hsa-miR-4720-3p
- hsa-miR-3689e
- hsa-miR-6871-5p
- hsa-miR-8076
- hsa-miR-106b-5p
- hsa-miR-193b-3p
- hsa-miR-5089-5p
- hsa-miR-4501
- hsa-miR-5586-3p
- hsa-miR-155-5p
- hsa-miR-17-5p
- hsa-miR-20a-5p
- hsa-miR-3689f
- hsa-miR-6885-3p
- hsa-let-7b-5p
- hsa-miR-3689a-5p
